microRNA set: Regulation of actin cytoskeleton
Species: Mus musculus
Database: miEAA, KEGG mature

microRNAs (276):
mmu-miR-3064-5p, mmu-miR-126a-5p, mmu-miR-669b-5p, mmu-miR-195a-5p, mmu-miR-337-3p, mmu-miR-15a-5p, mmu-miR-1894-5p, mmu-miR-105, mmu-miR-409-5p, mmu-miR-34c-5p, mmu-miR-10b-5p, mmu-miR-466o-3p, mmu-miR-3082-5p, mmu-miR-5116, mmu-miR-125a-5p, mmu-miR-330-5p, mmu-miR-292a-5p, mmu-let-7c-5p, mmu-miR-297c-5p, mmu-miR-19b-3p, mmu-miR-761, mmu-miR-709, mmu-miR-3089-5p, mmu-miR-203-3p, mmu-miR-7a-1-3p,
mmu-miR-1187, mmu-miR-883a-5p, mmu-miR-669a-3-3p, mmu-miR-140-3p, mmu-miR-692, mmu-miR-148b-3p, mmu-miR-3108-5p, mmu-miR-466n-5p, mmu-miR-1907, mmu-miR-96-3p, mmu-miR-129-2-3p, mmu-miR-466d-5p, mmu-miR-672-3p, mmu-miR-1192, mmu-miR-669a-3p, mmu-miR-1906, mmu-miR-344f-5p, mmu-miR-199b-3p, mmu-miR-467f, mmu-miR-5120, mmu-miR-467g, mmu-miR-802-5p, mmu-miR-7b-5p, mmu-miR-342-3p, mmu-miR-182-5p,
mmu-miR-712-5p, mmu-miR-466m-5p, mmu-miR-3067-5p, mmu-miR-669m-3p, mmu-miR-340-5p, mmu-miR-384-3p, mmu-miR-207, mmu-miR-590-5p, mmu-miR-497a-5p, mmu-miR-1981-5p, mmu-miR-804, mmu-miR-98-5p, mmu-miR-124-5p, mmu-miR-5100, mmu-miR-3100-5p, mmu-miR-345-3p, mmu-miR-34a-5p, mmu-miR-20a-5p, mmu-miR-673-3p, mmu-miR-5125, mmu-miR-129-1-3p, mmu-miR-574-5p, mmu-miR-5101, mmu-miR-466n-3p, mmu-let-7a-5p,
mmu-miR-7042-5p, mmu-miR-202-3p, mmu-let-7f-5p, mmu-miR-654-3p, mmu-miR-296-3p, mmu-miR-143-3p, mmu-miR-29b-3p, mmu-miR-24-3p, mmu-miR-29c-3p, mmu-miR-295-3p, mmu-miR-124-3p, mmu-miR-30e-5p, mmu-miR-223-3p, mmu-miR-22-3p, mmu-miR-145a-5p, mmu-miR-1892, mmu-miR-344e-3p, mmu-miR-463-3p, mmu-miR-344d-3p, mmu-miR-224-5p, mmu-miR-1195, mmu-miR-5121, mmu-miR-758-3p, mmu-miR-152-3p, mmu-miR-290a-5p,
mmu-miR-297b-5p, mmu-miR-205-5p, mmu-miR-706, mmu-miR-539-3p, mmu-miR-297b-3p, mmu-miR-134-5p, mmu-miR-1896, mmu-miR-669o-3p, mmu-miR-343, mmu-miR-219a-5p, mmu-miR-878-5p, mmu-miR-3110-5p, mmu-miR-425-5p, mmu-miR-466e-5p, mmu-miR-378a-3p, mmu-miR-450b-3p, mmu-miR-338-5p, mmu-miR-3057-3p, mmu-miR-412-3p, mmu-miR-320-3p, mmu-miR-511-3p, mmu-miR-143-5p, mmu-miR-199a-3p, mmu-miR-466b-3p, mmu-miR-34b-5p,
mmu-miR-873a-5p, mmu-miR-668-3p, mmu-miR-3473a, mmu-miR-140-5p, mmu-miR-3077-3p, mmu-miR-466l-3p, mmu-miR-1b-5p, mmu-miR-29a-3p, mmu-miR-21a-5p, mmu-miR-509-5p, mmu-miR-1902, mmu-miR-151-5p, mmu-miR-298-5p, mmu-miR-713, mmu-miR-741-3p, mmu-miR-582-5p, mmu-miR-667-3p, mmu-miR-362-3p, mmu-miR-214-3p, mmu-miR-208a-5p, mmu-miR-155-5p, mmu-miR-148a-3p, mmu-miR-338-3p, mmu-miR-16-5p, mmu-miR-101a-3p,
mmu-miR-1251-5p, mmu-miR-666-3p, mmu-miR-302b-3p, mmu-miR-29b-1-5p, mmu-miR-466f, mmu-miR-540-5p, mmu-miR-1190, mmu-miR-882, mmu-miR-1197-3p, mmu-miR-1199-5p, mmu-miR-181a-5p, mmu-miR-301b-3p, mmu-miR-297a-5p, mmu-let-7i-5p, mmu-miR-466m-3p, mmu-miR-125b-5p, mmu-miR-26a-5p, mmu-miR-5104, mmu-miR-466h-5p, mmu-miR-5098, mmu-miR-1912-3p, mmu-miR-27b-3p, mmu-miR-22-5p, mmu-miR-185-5p, mmu-miR-1968-5p,
mmu-miR-3088-3p, mmu-miR-3085-3p, mmu-miR-495-3p, mmu-miR-466e-3p, mmu-miR-7229-3p, mmu-miR-674-5p, mmu-miR-1953, mmu-miR-30c-5p, mmu-miR-466a-3p, mmu-miR-133a-3p, mmu-miR-410-3p, mmu-miR-1961, mmu-miR-329-3p, mmu-miR-1958, mmu-miR-362-5p, mmu-miR-206-3p, mmu-miR-30a-5p, mmu-miR-451a, mmu-miR-1927, mmu-miR-381-3p, mmu-miR-1954, mmu-miR-339-5p, mmu-miR-669m-5p, mmu-miR-466j, mmu-miR-703,
mmu-miR-677-5p, mmu-miR-3473c, mmu-miR-466f-3p, mmu-miR-433-3p, mmu-let-7b-5p, mmu-miR-5135, mmu-miR-669f-3p, mmu-miR-294-3p, mmu-let-7e-5p, mmu-miR-3473d, mmu-miR-466i-3p, mmu-miR-466p-5p, mmu-miR-466d-3p, mmu-miR-128-3p, mmu-miR-103-3p, mmu-miR-590-3p, mmu-miR-150-5p, mmu-miR-7a-2-3p, mmu-miR-3106-5p, mmu-miR-690, mmu-miR-126a-3p, mmu-miR-684, mmu-miR-5127, mmu-miR-743b-5p, mmu-miR-136-5p,
mmu-miR-212-5p, mmu-miR-466c-3p, mmu-miR-3062-5p, mmu-miR-324-3p, mmu-miR-10a-5p, mmu-miR-3090-3p, mmu-miR-15b-5p, mmu-miR-1983, mmu-miR-141-3p, mmu-miR-302d-3p, mmu-let-7d-5p, mmu-miR-1898, mmu-miR-302a-3p, mmu-let-7g-5p, mmu-miR-466k, mmu-miR-291a-3p, mmu-miR-9-5p, mmu-miR-1971, mmu-miR-342-5p, mmu-miR-760-5p, mmu-miR-466i-5p, mmu-miR-2183, mmu-miR-7a-5p, mmu-miR-466q, mmu-miR-494-3p,
mmu-miR-5113, mmu-miR-3968, mmu-miR-1a-3p, mmu-miR-1198-5p, mmu-miR-1943-5p, mmu-miR-669c-3p, mmu-miR-466a-5p, mmu-miR-344f-3p, mmu-miR-31-5p, mmu-miR-322-5p, mmu-miR-3095-5p, mmu-miR-1960, mmu-miR-541-5p, mmu-miR-466l-5p, mmu-miR-874-3p, mmu-miR-665-3p, mmu-miR-190a-5p, mmu-miR-210-3p, mmu-miR-466p-3p, mmu-miR-17-5p, mmu-miR-149-5p, mmu-miR-377-3p, mmu-miR-129-5p, mmu-miR-875-3p, mmu-miR-200a-3p,
mmu-miR-3065-5p
